Organism: Mus musculus (genes given as human orthologs)
Source: Harmonizome dataset MPO Gene-Phenotype Associations
Set type: phenotype
Association: gene-phenotype associations from phenotyping studies of knockout mice
Measurement: association by various assays depending on phenotype

Genes (27):
CD44 ACP5 GUSB TNFRSF11A TNFRSF11B PKDCC GLI3 CDKN1C HOXA11 COL2A1 PHEX IDUA TNFSF11 ANKH CNN1 NBR1 FGFR3 HSPG2 RBL1 PTHLH NPR2 DMP1 FGF9 ZBTB16 COL11A1
CHST11 CTSK

Set: increased diameter of long bones
increased width of the cross-sectional distance that extends from one lateral edge of a long bone, through its center and to the opposite lateral edge (Mammalian Phenotype Ontology, MP_0008151)
Link: http://www.informatics.jax.org/searches/Phat.cgi?id=MP:0008151
